# chr11 88129426 88129854

Organism: Rattus norvegicus
Source: miEAA, miRBase Cluster precursor

microRNAs (2):
- rno-mir-301b
- rno-mir-130b
